Phenotype: nuclear division
Species: Danio rerio
Database: ZFIN single-gene phenotypes, by affected structure or process
Description: The division of a cell nucleus into two nuclei, with DNA and other nuclear contents distributed between the daughter nuclei.
Identifier: GO:0000280
Parent terms: is a organelle fission
Child terms with annotated genes: meiotic nuclear division (9); mitotic nuclear division (18)
Aspect: biological process

Genes whose perturbation gives this phenotype (3):
- apoa2 (apolipoprotein A-II): (disrupted) WT + MO1-apoa2 ZDB-PUB-110110-39
- sass6 (SAS-6 centriolar assembly protein): (disrupted) sass6<p37mfa/+> (AB/TU) ZDB-PUB-071029-7
- dsy: (asynchronous) dsy<p86batl/p86batl> ZDB-PUB-200422-61

Further genes annotated to more specific terms (26):
aurka, birc5b, bmb, bmpr1bb, brca2, cdh2, cenpt, cetn4, cfy, ddx4, dync1li2, e2f5, ewsr1a, gcna, imo, llgl1, mlh1, ncapg, pals1a, pdcd2, plk1, rb1, stil, sycp1, sycp2,
wdr36
